Organism: Homo sapiens
Source: Harmonizome dataset GeneRIF Biological Term Annotations
Set type: biological term
Association: gene-biological term associations from literature-supported statements describing functions of genes
Measurement: association by literature curation

Genes (16):
CAMP DEFA1 DEFA3 DEFA5 DEFA6 DEFB1 DEFB103B DEFB104A DEFB4A IL10 OLFM4 SFTPD SIRT1 SPAG11B TFF3 VDR

Set: defensins
